Organism: Xenopus laevis
Source: Xenbase phenotype annotations

Genes whose perturbation gives this phenotype (2):
- nav2.S (neuron navigator 2 S homeolog): CRISPR PMID:38152138
- nav2.L (neuron navigator 2 L homeolog): CRISPR PMID:38152138

Phenotype: increased size of the main body axis
An increase in the size of the main body axis.
Identifier: XPO:0142049
Synonyms: enlarged main body axis
